Organism: Mus musculus
Source: miEAA, miRTarBase mature

microRNAs (3):
mmu-miR-223-3p, mmu-miR-30e-5p, mmu-miR-541-5p

microRNA set: Arglu1
